Organism: Macaca mulatta
Source: Gene Ontology annotations
Aspect: molecular function
Evidence codes: IEA electronic annotation; ISS sequence or structural similarity

Genes annotated directly (2):
- KLRD1 (killer cell lectin like receptor D1): enables, IEA
- CTSH (cathepsin H): enables, IEA; ISS

GO term: HLA-A specific activating MHC class I receptor activity
Combining with a MHC class I molecule of the HLA-A subclass to mediate signaling that activates a lymphocyte.
Identifier: GO:0030108
Parent terms: is a activating MHC class I receptor activity
